Alopecia universalis
Homo sapiens, Enrichr library DisGeNET

Set type: genes associated with a disease
Resource: https://www.disgenet.org

Genes (12):
- LGALS8 (galectin 8)
- HLA-DRB1 (major histocompatibility complex, class II, DR beta 1)
- HLA-A (major histocompatibility complex, class I, A)
- HR (HR lysine demethylase and nuclear receptor corepressor)
- WDR11 (WD repeat domain 11)
- FOXN1 (forkhead box N1)
- LMNA (lamin A/C)
- AHSG (alpha 2-HS glycoprotein)
- IL1RN (interleukin 1 receptor antagonist)
- DSP (desmoplakin)
- VDR (vitamin D receptor)
- RBM45 (RNA binding motif protein 45)
